Organism: Homo sapiens
Source: Enrichr library PFOCR Pathways 2023
Set type: genes read from a pathway figure of a published paper
Resource: https://pfocr.wikipathways.org/

Genes (9):
TBL1XR1 HDAC3 TRF BCAT2 AMPD3 GPS2 IFNG TBL1X TF

Gene set: PMC6347506 F6
Study: PMC6347506
